Gene set: Salivary Gland-salivary Gland Cell
Species: Homo sapiens
Database: Enrichr library Tabula Sapiens
Set type: marker genes of a cell type
Resource: https://tabula-sapiens-portal.ds.czbiohub.org/

Genes (100):
ZG16B, RPL15, KRT19, RPS23, MT-ND5, CD24, RPL19, KLF6, ANXA2, RPS19, RPS29, MT-CO1, RPS6, SLPI, RPLP2, S100A11, RPS24, EEF1A1, MT-ND1, FTH1, RPS27A, LCN2, RPSA, PTMA, RPS16,
HSP90AA1, RPL13A, B2M, MT-ND2, MT-CO2, MT-ND3, RPL14, FOS, EIF1, RPS18, RPS9, RPL35A, DEFB1, RACK1, RPLP0, RPL11, CXCL8, RPL18A, RPL29, RPS20, JUN, RPL37A, RPL41, RPL30, WFDC2,
TUBA1B, TPT1, RPL36, MMP7, MUC7, MYL6, RPL32, TMSB4X, RPS2, MT-ATP6, RPL28, RPL8, S100A6, RPS15, FDCSP, FTL, RPL12, RPS5, H3-3B, MT-CYB, ACTG1, RPL9, GAPDH, RPL34, ANXA1,
FOSB, RPS14, RPS11, MT-CO3, RPL3, RPS21, RPL10A, RPLP1, RPL37, RPL18, RPS4X, HSP90AB1, MT-ND4, RPL7A, TMSB10, TACSTD2, RPS28, AZGP1, RARRES1, RPS3, KRT7, RPS27, RPS8, RPL39, RPS15A
